Organism: Homo sapiens
Source: Harmonizome dataset CTD Gene-Chemical Interactions
Set type: chemical
Association: gene-chemical associations by manual literature curation
Measurement: association by literature curation

Genes (19):
ATM, BAX, BIRC5, CCNB1, CDK1, CDKN1A, FABP4, ID1, IGF1, IGFBP6, IL4, KRT17, MT-CO2, RB1, RXRA, RXRB, RXRG, TP53, TP73

Set: bexarotene
Link: http://ctdbase.org/detail.go?type=chem&acc=C095105
